Leukoplakia Oral
Homo sapiens, miEAA, MNDR precursor

microRNAs (141):
- hsa-mir-181a-2
- hsa-let-7a-2
- hsa-mir-1233-1
- hsa-mir-103b-1
- hsa-mir-516b-2
- hsa-mir-196a-2
- hsa-mir-194-1
- hsa-mir-3130-1
- hsa-mir-450a-1
- hsa-mir-24-2
- hsa-mir-526a-2
- hsa-mir-30c-1
- hsa-mir-526a-1
- hsa-mir-450a-2
- hsa-mir-26a-1
- hsa-mir-199a-1
- hsa-mir-128-2
- hsa-mir-320b-2
- hsa-mir-1285-1
- hsa-mir-181b-2
- hsa-mir-548a-3
- hsa-mir-138-1
- hsa-mir-509-3
- hsa-mir-124-3
- hsa-mir-19b-2
- hsa-mir-153-2
- hsa-mir-521-2
- hsa-mir-19b-1
- hsa-mir-101-1
- hsa-mir-516a-1
- hsa-mir-1285-2
- hsa-mir-1302-1
- hsa-mir-941-3
- hsa-mir-103b-2
- hsa-mir-509-1
- hsa-mir-218-2
- hsa-mir-550a-1
- hsa-mir-548a-2
- hsa-mir-1302-3
- hsa-mir-320c-2
- hsa-mir-519a-1
- hsa-mir-218-1
- hsa-mir-16-1
- hsa-mir-550a-3
- hsa-mir-550a-2
- hsa-mir-514a-1
- hsa-mir-376a-2
- hsa-mir-451a
- hsa-mir-103a-1
- hsa-mir-513a-2
- hsa-mir-138-2
- hsa-mir-7-1
- hsa-mir-196a-1
- hsa-let-7f-1
- hsa-mir-548d-1
- hsa-mir-1302-5
- hsa-mir-516a-2
- hsa-mir-135a-2
- hsa-mir-515-1
- hsa-mir-550b-1
- hsa-mir-371a
- hsa-mir-9-3
- hsa-mir-329-1
- hsa-mir-1-2
- hsa-mir-1972-1
- hsa-mir-378d-1
- hsa-let-7f-2
- hsa-mir-125b-2
- hsa-mir-548a-1
- hsa-mir-1184-1
- hsa-mir-329-2
- hsa-mir-486-1
- hsa-mir-16-2
- hsa-mir-133a-2
- hsa-mir-29b-2
- hsa-mir-103a-2
- hsa-mir-320d-2
- hsa-mir-124-1
- hsa-mir-24-1
- hsa-mir-153-1
- hsa-mir-518a-2
- hsa-mir-1302-8
- hsa-mir-1-1
- hsa-mir-7-3
- hsa-mir-550b-2
- hsa-mir-105-1
- hsa-mir-129-2
- hsa-mir-125b-1
- hsa-mir-128-1
- hsa-mir-26a-2
- hsa-mir-1302-6
- hsa-mir-181b-1
- hsa-mir-3179-1
- hsa-mir-320b-1
- hsa-mir-3130-2
- hsa-mir-515-2
- hsa-mir-521-1
- hsa-mir-509-2
- hsa-mir-92a-2
- hsa-mir-941-4
- hsa-mir-105-2
- hsa-mir-663a
- hsa-mir-518a-1
- hsa-mir-519a-2
- hsa-let-7a-1
- hsa-mir-203a
- hsa-mir-7-2
- hsa-mir-151a
- hsa-let-7a-3
- hsa-mir-514a-2
- hsa-mir-3179-2
- hsa-mir-378d-2
- hsa-mir-181a-1
- hsa-mir-92a-1
- hsa-mir-516b-1
- hsa-mir-101-2
- hsa-mir-376a-1
- hsa-mir-129-1
- hsa-mir-30c-2
- hsa-mir-320c-1
- hsa-mir-1302-7
- hsa-mir-133a-1
- hsa-mir-199a-2
- hsa-mir-1233-2
- hsa-mir-548d-2
- hsa-mir-29b-1
- hsa-mir-512-1
- hsa-mir-135a-1
- hsa-mir-320d-1
- hsa-mir-194-2
- hsa-mir-512-2
- hsa-mir-514a-3
- hsa-mir-9-2
- hsa-mir-124-2
- hsa-mir-1302-4
- hsa-mir-9-1
- hsa-mir-513a-1
- hsa-mir-3179-3
- hsa-mir-1302-2
- hsa-mir-664a
- hsa-mir-941-1
